Osteoclasts, Osteoclast
Mus musculus, singleCellBase

Subtypes: Mature osteoclasts
Papers: Stepwise cell fate decision pathways during osteoclastogenesis at single-cell resolution
Tissue: Osteoclast

Markers, PMID 33288951 (6):
Acp5, Atp6v0d2, Ctsk, Dcstamp, Mmp9, Nfatc1
